molybdenum ion binding
Mus musculus, Gene Ontology annotations

Binding to a molybdenum ion (Mo).

Identifier: GO:0030151
Synonyms: Mo ion binding; molybdenum binding
Parent terms: is a transition metal ion binding
Aspect: molecular function
Evidence codes: IBA biological aspect of ancestor; IDA direct assay; IEA electronic annotation; ISA sequence alignment; ISO sequence orthology; ISS sequence or structural similarity

Genes annotated directly (7):
- Aox3 (aldehyde oxidase 3): enables, IDA PMID:11562361; IDA PMID:23019336
- Aox4 (aldehyde oxidase 4): enables, ISA PMID:11562361
- Mocos (molybdenum cofactor sulfurase): enables, IEA
- Mtarc1 (mitochondrial amidoxime reducing component 1): enables, IEA; ISS; IBA; ISO
- Mtarc2 (mitochondrial amidoxime reducing component 2): enables, IEA; IBA; ISO
- Suox (sulfite oxidase): enables, IEA
- Xdh (xanthine dehydrogenase): enables, IEA
